Gene set: TG(16:1(9Z)/24:1(15Z)/22:6(4Z,7Z,10Z,13Z,16Z,19Z))
Species: Homo sapiens
Database: Harmonizome dataset HMDB Metabolites of Enzymes
Link: http://www.hmdb.ca/metabolites/HMDB48741
Set type: metabolite
Association: protein-metabolite associations by manual literature curation
Measurement: association by literature curation

Genes (34):
- PNLIP (pancreatic lipase)
- LPL (lipoprotein lipase)
- APOB (apolipoprotein B)
- APOA5 (apolipoprotein A5)
- CD36 (CD36 molecule (CD36 blood group))
- LIPG (lipase G, endothelial type)
- LIPC (lipase C, hepatic type)
- CES1 (carboxylesterase 1)
- DGAT1 (diacylglycerol O-acyltransferase 1)
- CPT1A (carnitine palmitoyltransferase 1A)
- CPT2 (carnitine palmitoyltransferase 2)
- PLB1 (phospholipase B1)
- MOGAT2 (monoacylglycerol O-acyltransferase 2)
- APOA1 (apolipoprotein A1)
- LIPE (lipase E, hormone sensitive type)
- SLC27A1 (solute carrier family 27 member 1)
- PNPLA4 (patatin like domain 4, phospholipase and triacylglycerol lipase)
- P4HB (prolyl 4-hydroxylase subunit beta)
- DGAT2 (diacylglycerol O-acyltransferase 2)
- CETP (cholesteryl ester transfer protein)
- LIPF (lipase F, gastric type)
- PNPLA3 (patatin like domain 3, 1-acylglycerol-3-phosphate O-acyltransferase)
- PNLIPRP1 (pancreatic lipase related protein 1)
- APOA4 (apolipoprotein A4)
- CEL (carboxyl ester lipase)
- PNLIPRP2 (pancreatic lipase related protein 2 (gene/pseudogene))
- CPT1B (carnitine palmitoyltransferase 1B)
- LIPA (lipase A, lysosomal acid type)
- MGLL (monoglyceride lipase)
- MTTP (microsomal triglyceride transfer protein)
- MOGAT1 (monoacylglycerol O-acyltransferase 1)
- APOE (apolipoprotein E)
- APOC3 (apolipoprotein C3)
- MOGAT3 (monoacylglycerol O-acyltransferase 3)
